Disease: Transitional Meningioma
Species: Homo sapiens
Database: DisGeNET, all sources
UMLS: C0334611
Class: Neoplastic Process

Score 0.3 or more (12):
- CTSL (cathepsin L)
- SMO (smoothened, frizzled class receptor)
- AKT1 (AKT serine/threonine kinase 1)
- ALAD (aminolevulinate dehydratase)
- CST3 (cystatin C)
- CSTB (cystatin B)
- HES1 (hes family bHLH transcription factor 1)
- NF2 (NF2, moesin-ezrin-radixin like (MERLIN) tumor suppressor)
- PGR (progesterone receptor)
- PTEN (phosphatase and tensin homolog)
- MLLT10 (MLLT10 histone lysine methyltransferase DOT1L cofactor)
- BAP1 (BRCA1 associated deubiquitinase 1)

Score below 0.1, mostly text-mined (3):
- MME (membrane metalloendopeptidase)
- SFRP1 (secreted frizzled related protein 1)
- BRIP1 (BRCA1 interacting DNA helicase 1)
